varicocele
Saccharomyces cerevisiae S288C, Alliance of Genome Resources disease annotations

A condition characterized by the dilated tortuous veins of the SPERMATIC CORD with a marked left-sided predominance. Adverse effect on male fertility occurs when varicocele leads to an increased scrotal (and testicular) temperature and reduced testicular volume.

Identifier: DOID:12337
Synonyms: scrotal varices; Varicoceles
Parent terms: is a vascular disease; is a male reproductive system disease; is a pelvic varices
Evidence codes: IEA electronic annotation

Associated genes (4):
- HMX1 (Hmx1p): marker via orthology, IEA based on HMOX1 (Hsa)
- HSC82 (Hsp90 family chaperone HSC82): marker via orthology, IEA based on Hsp90aa1 (Rno)
- HSP60 (chaperone ATPase HSP60): marker via orthology, IEA based on Hspd1 (Rno)
- HSP82 (Hsp90 family chaperone HSP82): marker via orthology, IEA based on Hsp90aa1 (Rno)
